Organism: Mus musculus
Source: miEAA, miRPathDB GO Molecular function mature

microRNAs (1):
- mmu-miR-1a-3p

microRNA set: structural constituent of myelin sheath
